Kinase: PRKCZ (protein kinase C zeta)
Species: Homo sapiens
Database: PTMsigDB
Category: kinase substrate sites from in vitro kinase-to-phosphosite screens

Substrates and sites (11):
- ATXN2 (ataxin 2): S508
- CHERP (calcium homeostasis endoplasmic reticulum protein): S904
- HNRNPA2B1 (heterogeneous nuclear ribonucleoprotein A2/B1): S236
- HNRNPUL1 (heterogeneous nuclear ribonucleoprotein U like 1): S398
- LSM14B (LSM family member 14B): S349
- MAZ (MYC associated zinc finger protein): S302
- NELFE (negative elongation factor complex member E): S131
- PABPC1 (poly(A) binding protein cytoplasmic 1): T379
- RPL28 (ribosomal protein L28): S37
- RPS29 (ribosomal protein S29): S9
- YBX3 (Y-box binding protein 3): T286
